riboflavin
Homo sapiens, Harmonizome dataset GeneRIF Biological Term Annotations

D-Ribitol in which the hydroxy group at position 5 is substituted by a 7,8-dimethyl-2,4-dioxo-3,4-dihydrobenzo[g]pteridin-10(2H)-yl moiety. It is a nutritional factor found in milk, eggs, malted barley, liver, kidney, heart, and leafy vegetables, but the richest natural source is yeast. The free form occurs only in the retina of the eye, in whey, and in urine; its principal forms in tissues and cells are as flavin mononucleotide and flavin-adenine dinucleotide. (Chemical Entities of Biological Interest Ontology, CHEBI_17015)

Set type: biological term
Association: gene-biological term associations from literature-supported statements describing functions of genes
Measurement: association by literature curation

Genes (16):
ACAD9, ALB, APOB, DNM2, ETFA, ETFDH, H3-4, KDM1A, MR1, MTHFR, RFK, SLC22A5, SLC52A1, SLC52A2, SLC52A3, VASP
